ZNF100 (zinc finger protein 100)
Homo sapiens, ChEA3 tissue library, innate immunity

Content: genes co-expressed with the factor in samples of this tissue

Co-expressed genes (300):
ZNF765, GDAP2, NPAT, PXMP4, RP11-252A24.2, ZNF675, LIN54, RPP14, CRLF3, CFAP68, ZNF430, MRE11, HELB, VTI1A, SLC30A7, FOXN2, MIER1, EYA3, ZNF426, PIK3R4, CSTF1, POC1B, PUS7L, ZNF780A, ZNF431,
CEP43, ZNF273, TTI1, ZNF169, ZNF124, ZNF490, PGBD2, TET2, RAD51C, TSLIG3C, USP8, PCBD2, CCDC125, ZNF26, SCIN, DUSP28, ZNF37A, POLK, ZGRF1, NSUN4, CPSF2, AFG2A, NUBPL, SCAF11, TRPM7,
MTO1, C9orf85, DIS3, PPARA, TAF8, QTRT2, MIA2, ABRAXAS1, CYB5R4, ELF1, MTBP, ZNF708, RNF125, C4orf36, ZNF268, SLFN12L, AC000367.1, PTBP3, RELCH, B4GALNT2, CCDC7, DZANK1, CDK12, VDAC1P8, SLC60A2,
CNOT2, ZNF562, AFTPH, XRCC2, CRACR2A, CYP3A5, ZNF225, RAD51D, ZNF43, FBXO48, MPZL3, METTL8, SENP5, MMS22L, DLEU1, ALG14, FBXO15, METTL25, NUP42, PDZD7, UBXN8, RNASEL, UEVLD, TRIM38, ELF2,
LACTB2, XPO4, EFCAB11, GNL3L, CCDC122, USP15, KLRD1, INIP, PIGB, PDE12, TSPAN10, PIGL, ASPA, GANC, ZNF480, RP4-569D19.5, YAF2, SAR1B, TPH1, NPFFR1, APOOL, USP38, CCDC66, WDR43, TRAPPC8,
ABHD18, SGK3, ZNF800, C2CD3, TOR1A, PARD6B, PGBD4, HSD17B2, RAD54L2, RP5-1000K24.2, CXorf38, SLC35D1, ZNF442, ATG4C, CEP76, FAM228B, PLEKHA3, MBNL1, ZSWIM1, RP11-286N22.8, CTD-3092A11.1, ZNF737, SACK1F, SPRYD4, MYLK3,
NCOA3, DMAC2L, SPATA6L, GDPGP1, ATG12, POLM, LRRC2, CFAP69, TRIM72, ZNF736, ZNF808, HEATR3, STXBP3, SCLY, SETX, ERCC4, CCDC142, FAM221A, NTNG1, ZNF70, DIS3L, WDPCP, AKR1B15, PPP2R1B, PCDHB1,
BNIP2, ZNF557, ZNF850, GINS4, CLN5, ZNF844, RGS9, ZNF486, HNRNPA1P54, ZNF585B, NUGGC, IPO5P1, AP4S1, GCNT3, RMDN2, TMEM14B, SMAD2, ZDHHC20, MPV17L, HYCC2, PSMG2, TMEM212, HTR7P1, NUP155, MPHOSPH9,
HTN1, ZNF141, NUDT6, TPP2, SFXN2, ADAM32, MGA, KIR3DX1, ZNF284, TOGARAM2, WHAMMP3, ZNF280D, ABCA9, WTIP, HMGN1P14, AP1S3, ATP6V0A2, CYP4F8, MRRF, TFAP4, ZNF440, CA5A, MOGAT3, CNOT6L, ZNF121,
INTS6, SLC16A7, FAM241A, RAB8A, EFCAB5, ARSG, CASP8, C4BPB, ZNF101, GSTO2, CYSLTR1, SLC33A1, SELENOT, TTC39C, ZNF543, ECD, EFCAB12, MIS18BP1, LYRM7, ZDHHC21, ZNF383, AL354822.1, PKD1L2, NME6, RP11-307A17.2,
AL109923.1, NDUFAF6, MRPS18C, BPNT1, ZFC3H1, RPS6KA5, RPAP2, TMA16, ZNF493, PRPS2, PLPP2, LRRC57, LYPD5, RBL1, HSPA14, WDFY1, ZC3H11D, MTRF1, MGAT4C, PIGM, ARMC8, ZNF611, DENND2C, MAP10, FRK,
BTBD9, SLC30A6, EDRF1, GNRHR2, ADAT1, AK3, CLOCK, ETFBKMT, USP37, POTEC, SPINK9, CCDC169, SLC27A5, ZNF788P, ABHD13, MRS2, GCM1, TMEM192, SNAPC5, KDM5A, ZNF761, CACNB4, CYP20A1, MTRNR2L12, SFT2D2
